# mmu-miR-103

Organism: Homo sapiens
Source: miRecords validated targets

Validated targets (1):
- CAV1 (caveolin 1): PMID 21654750
